Organism: Homo sapiens
Source: Harmonizome dataset Pathway Commons Protein-Protein Interactions
Set type: interacting protein
Association: protein-protein associations from low-throughput or high-throughput protein-protein interaction data
Measurement: association by data aggregation

Genes (103):
AFF2, AFF3, AFF4, AHCYL1, AIP, BRD4, CARM1, CCNC, CCNT1, CCNT2, CDC37, CDK12, CDK15, CDK19, CDK8, CDK9, DDX6, DOT1L, EAF1, EAF2, ELL, ELL2, ELL3, FGFR1, FGFR4,
FKBP5, H3-4, HEXIM1, HEXIM2, HSP90AA1, HSP90AB1, KMT2A, LARP7, MED1, MED10, MED11, MED12, MED13, MED13L, MED14, MED15, MED16, MED17, MED18, MED19, MED20, MED21, MED23, MED25, MED26,
MED27, MED28, MED29, MED31, MED4, MED6, MED7, MED8, MED9, MEPCE, MLLT1, MLLT10, MLLT3, NAP1L4, NPM1, NPM3, NSD1, NT5E, PCSK1, POLR2A, POLR2B, POLR2C, POLR2D, POLR2E, POLR2F,
POLR2G, POLR2H, POLR2I, POLR2J, POLR2K, POLR2L, RELA, SIAH1, SIAH2, SMAD9, STIP1, TAF1, TAF10, TAF11, TAF13, TAF15, TAF2, TAF3, TAF4, TAF4B, TAF5, TAF6, TAF7, TAF8, TAF9,
TBP, TRAP1, UBC

Gene list: AFF1
AF4/FMR2 family, member 1.  (NCBI Entrez Gene Database, 4299)
Link: http://www.ncbi.nlm.nih.gov/gene/4299
